GO term: cellular response to magnesium ion
Species: Bos taurus
Database: Gene Ontology annotations
Description: Any process that results in a change in state or activity of a cell (in terms of movement, secretion, enzyme production, gene expression, etc.) as a result of a magnesium ion stimulus.
Identifier: GO:0071286
Parent terms: is a response to magnesium ion; is a cellular response to metal ion
Aspect: biological process
Evidence codes: IEA electronic annotation; ISS sequence or structural similarity

Genes annotated directly (2):
- FBP1 (fructose-bisphosphatase 1): involved in, ISS
- SLC41A1 (solute carrier family 41 member 1): involved in, IEA
